GeneRIF Biological Term Annotations
Organism: Homo sapiens
Source: Harmonizome
Statements describing functions of genes distilled from biomedical publications

## subunitcontaining
Genes: CHRNA6, CHRNA7, DBI, GABRA3, GABRA4, GABRE

## signaling3
Genes: IL10, SOCS3, SREBF1

## deathreceptor
Genes: GRHL2, RUNX3, TNFSF10, UBR5

## tumortargeting
Genes: IL12A, IL12B, MIR137, MIR182, MIR34A, TNFSF10

## ibafectmediated
Genes: CXCL12, CXCR4

## tumorhost
Genes: AIMP1, CCL18, SDC1

## lesionsnegative
Genes: RARB, RASSF1, SCGB3A1, TWIST1

## factorinhibiting
Genes: ATF4, HIF1AN, MIR135B, NACA, TXLNG

## hodgkinslike
Genes: GZMB, TIA1

## domainpkariialpha
Genes: PRKAR2A, RUNX1T1

## shockmediated
Genes: HSPB2, TP53

## domainrbpjk
Genes: BMP2, MSX2, NOTCH1

## proteinikappab
Genes: NFKB1, PLAU, SPP1

## signalingassociated
Genes: GRB2, RARB, RARRES1

## lymphomasposttransplantation
Genes: NFKB2, TNFRSF13C

## factor165
Genes: CD34, KDR, SEMA3A, VEGFA

## leukemianuclear
Genes: NFE2L2, SUMO1

## replications
Genes: ATAD5, MCM7, MCM8

## apoptosisinhibitor
Genes: ID1, ID3, TERT, TP53INP1, ZBTB16

## cancerfound
Genes: BRAF, RAF1

## subunitrelated
Genes: FOXA2, G6PC2, G6PC3, MAFA

## domainindependent
Genes: F3, F7, RPS6KA1, RPS6KB1, TOP2A

## injuryinducible
Genes: ATF3, ECEL1, JUN, SP1, STAT3

## infectioninflammationinduced
Genes: INHA, INHBA

## pathwaytranscription
Genes: EFEMP1, EPCAM, LUM

## transportin2
Genes: ELAVL1, TNPO1, TNPO2

## proteinplant
Genes: GCG, PYY

## proteins23
Genes: DPYSL2, DPYSL3, DPYSL4

## lesionprone
Genes: BMP4, GP1BA, SELP

## gpr120
Genes: CD36, FFAR4

